GO term: dopamine uptake
Species: Rattus norvegicus
Database: Gene Ontology annotations
Description: The directed movement of dopamine into a cell.
Identifier: GO:0090494
Parent terms: is a catecholamine uptake
Child terms with annotated genes: dopamine uptake involved in synaptic transmission (4)
Aspect: biological process
Evidence codes: IDA direct assay; IEA electronic annotation; IMP mutant phenotype; ISO sequence orthology; ISS sequence or structural similarity

Genes annotated directly (10):
- Mapk15 (mitogen-activated protein kinase 15): involved in, ISS; ISO
- Slc18a1 (solute carrier family 18 member A1): involved in, ISO
- Slc18a2 (solute carrier family 18 member A2): involved in, IMP PMID:1438304
- Slc22a1 (solute carrier family 22 member 1): involved in, IDA PMID:9776363; IEA; ISO
- Slc22a2 (solute carrier family 22 member 2): involved in, ISO
- Slc22a3 (solute carrier family 22 member 3): involved in, IDA PMID:9830022; IEA; ISO
- Slc29a4 (solute carrier family 29 member 4): involved in, IEA; ISO
- Slc6a2 (solute carrier family 6 member 2): involved in, IDA PMID:10196144
- Slc6a3 (solute carrier family 6 member 3): acts upstream of or within, ISO | involved in, IDA PMID:1765147; IEA; ISO
- Smpd3 (sphingomyelin phosphodiesterase 3): involved in, IMP PMID:20096352

Further genes annotated to more specific terms (2):
- Prkn (parkin RBR E3 ubiquitin protein ligase)
- Park7 (Parkinsonism associated deglycase)
